# male accessory gland

Organism: Drosophila melanogaster
Source: FlyBase phenotype annotations (phenotypic class, or the anatomical structure affected)

Paired distended tubular accessory gland of the male genitalia which opens into the ejaculatory duct just behind the vas deferens. It is composed of binucleate cells.

Genes whose perturbation gives this phenotype (14):
- ap (apterous): ap<56f> PMID:10850659
- mxc (multi sex combs): mxc<M1> PMID:28306023; mxc<G43> PMID:28306023; mxc<G46> PMID:28306023
- loco (locomotion defects): loco<358> PMID:18387173
- prd (paired): prd<4> PMID:10725377; prd<wt> PMID:8787742
- RhoGAP19D (Rho GTPase activating protein at 19D): RhoGAP19D<unspecified> PMID:33646271
- Mhc (Myosin heavy chain): Mhc<ifm(2)RU2-2>; Mhc<ifm(2)RU2-3>
- PAPLA1 (Phosphatidic Acid Phospholipase A1): PAPLA1<1> PMID:28422159
- Decay (Death executioner caspase related to Apopain/Yama): Decay<d07129> PMID:21120926
- aurB (aurora B): aurB<L27> (adult stage, somatic clone) PMID:30298781
- SP (Sex Peptide): SP<0> PMID:33495334
- fru (fruitless): fru<ΔC> PMID:16753560
- dve (defective proventriculus): dve<E181> PMID:22427829
- mfs(1)6E: mfs(1)6E<P> PMID:11412033
- dsx (doublesex): dsx<F.Hsp83> PMID:10430590

Further genes annotated to more specific terms (2):
- Appl (beta amyloid protein precursor-like)
- Abd-B (Abdominal B)

Identifier: FBbt:00004959
Synonyms: male AcGl; paragonium
Parent terms: is a male-specific anatomical entity; is a gland; part of adult; part of male reproductive system
Child terms with annotated genes: semen-secreting cell of the male accessory gland (4)
